Endosomal Trafficking Dysregulation in Amyotrophic Lateral Sclerosis
Homo sapiens, Enrichr library Elsevier Pathway Collection

Set type: genes taking part in a curated pathway
Resource: http://www.transgene.ru/disease-pathways/

Genes (11):
- ALS2 (alsin Rho guanine nucleotide exchange factor ALS2)
- MAPT (microtubule associated protein tau)
- RAC1 (Rac family small GTPase 1)
- VAPB (VAMP associated protein B and C)
- VCP (valosin containing protein)
- OPTN (optineurin)
- CHMP2B (charged multivesicular body protein 2B)
- FIG4 (FIG4 phosphoinositide 5-phosphatase)
- SQSTM1 (sequestosome 1)
- DCTN1 (dynactin subunit 1)
- RAB5A (RAB5A, member RAS oncogene family)
